# GOBP_HYDROGEN_PEROXIDE_METABOLIC_PROCESS

Organism: Homo sapiens
Source: MSigDB 2026.2.Hs, GO biological process

hydrogen peroxide metabolic process

Members (41):
- PRDX5 (peroxiredoxin 5)
- ACOX1 (acyl-CoA oxidase 1)
- NOXA1 (NADPH oxidase activator 1)
- PRDX4 (peroxiredoxin 4)
- GPX3 (glutathione peroxidase 3)
- RAC2 (Rac family small GTPase 2)
- PRDX6 (peroxiredoxin 6)
- PARK7 (Parkinsonism associated deglycase)
- PRDX3 (peroxiredoxin 3)
- DUOXA2 (dual oxidase maturation factor 2)
- HBA2 (hemoglobin subunit alpha 2)
- DUOXA1 (dual oxidase maturation factor 1)
- SOD1 (superoxide dismutase 1)
- FYN (FYN proto-oncogene, Src family tyrosine kinase)
- TXN (thioredoxin)
- PINK1 (PTEN induced kinase 1)
- SOD2 (superoxide dismutase 2)
- HBB (hemoglobin subunit beta)
- MT3 (metallothionein 3)
- MPO (myeloperoxidase)
- GPX1 (glutathione peroxidase 1)
- DUOX1 (dual oxidase 1)
- SNCA (synuclein alpha)
- NOX1 (NADPH oxidase 1)
- HP (haptoglobin)
- DUOX2 (dual oxidase 2)
- PRDX2 (peroxiredoxin 2)
- ZNF205 (zinc finger protein 205)
- APOA4 (apolipoprotein A4)
- HDAC6 (histone deacetylase 6)
- STAT3 (signal transducer and activator of transcription 3)
- PXDN (peroxidasin)
- CAT (catalase)
- MAOB (monoamine oxidase B)
- HBA1 (hemoglobin subunit alpha 1)
- PRDX1 (peroxiredoxin 1)
- PXDNL (peroxidasin like)
- CYBA (cytochrome b-245 alpha chain)
- RAC1 (Rac family small GTPase 1)
- NOXO1 (NADPH oxidase organizer 1)
- MPV17L (MPV17 mitochondrial inner membrane protein like)

Exact source: GO:0042743
